Organism: Homo sapiens
Source: GTRD 20.06 (part 1 of 2)
Method: at least one ChIP-seq meta-cluster of the factor in the promoter, -1000 to +100 bp from the transcription start site

Bound genes (3133):
AAMDC, AAR2, AATBC, ABCB5, ABCB6, ABCB9, ABI3BP, ABLIM1, AC002310.2, AC003102.1, AC003991.1, AC004241.4, AC004542.1, AC004584.3, AC004706.1, AC004852.2, AC005280.1, AC005332.1, AC005342.1, AC005736.2, AC005757.1, AC005837.4, AC006449.2, AC006947.1, AC006960.3,
AC007250.1, AC008277.1, AC008686.1, AC008764.6, AC008875.1, AC008897.2, AC008972.1, AC009120.5, AC009269.5, AC009271.1, AC010082.1, AC010201.1, AC010319.3, AC010761.2, AC010776.3, AC010976.1, AC011337.1, AC011410.1, AC012313.9, AC012366.1, AC013509.1, AC015522.1, AC015802.5, AC015912.3, AC016027.1,
AC016738.1, AC017015.2, AC019197.1, AC020765.2, AC022098.2, AC022113.1, AC022509.4, AC022916.1, AC024132.2, AC024267.6, AC025183.3, AC025262.1, AC025752.1, AC027449.1, AC027575.2, AC034102.3, AC044839.2, AC051619.8, AC061975.7, AC068057.1, AC068418.1, AC073263.2, AC073283.2, AC074194.1, AC078850.2,
AC079305.1, AC079305.3, AC079760.1, AC080078.1, AC083900.1, AC084346.1, AC087190.2, AC089998.4, AC090206.1, AC090260.1, AC090409.1, AC090518.1, AC090607.5, AC090679.2, AC091151.1, AC091271.1, AC091564.6, AC092071.1, AC092171.4, AC092265.1, AC092422.1, AC092431.1, AC092435.1, AC092675.1, AC092807.1,
AC092807.3, AC092868.2, AC093484.4, AC096736.1, AC096920.1, AC097713.1, AC099509.2, AC100778.3, AC103952.1, AC104777.1, AC106871.1, AC106895.1, AC107294.3, AC108058.1, AC108097.1, AC112219.2, AC112907.1, AC121761.2, AC124276.1, AC124861.1, AC124944.1, AC125494.1, AC127459.1, AC135279.4, AC135371.1,
AC135782.3, AC135895.1, AC139493.2, AC145285.3, AC243829.2, AC245052.1, AC254633.1, ACAA1, ACAD11, ACADL, ACADM, ACAT2, ACOT6, ACOX1, ACP1, ACSBG1, ACSF3, ACTA2, ACTR1A, ACTR3B, ACTR8, ACYP2, ADAD2-AS1, ADAMTS1, ADAMTS10,
ADAMTS7P4, ADCY7, ADD3, ADGRE2, ADGRF5, ADGRG1, ADGRL1-AS1, ADGRV1, ADIG, ADRA1A, AEN, AF111169.3, AF129408.1, AFF1, AGAP3, AGBL5, AGFG1, AGGF1, AGO2, AGPAT3, AGPS, AHCYL2, AIG1, AK5, AK8,
AKAP6, AKR1B10, AKT1S1, AL008718.2, AL021026.1, AL021368.3, AL031275.1, AL031668.1, AL034428.1, AL078590.1, AL121987.1, AL132655.1, AL132711.1, AL132819.1, AL133343.1, AL133445.2, AL135787.1, AL135818.2, AL136982.3, AL139099.1, AL139099.4, AL139412.1, AL139807.1, AL157400.5, AL157813.1,
AL158071.4, AL161640.1, AL161891.1, AL161937.1, AL162311.3, AL353708.3, AL354861.2, AL355490.2, AL357673.2, AL358115.1, AL359881.2, AL365356.3, AL390243.1, AL450344.3, AL451085.1, AL596247.1, AL669970.2, AL683813.1, AL691403.2, AL732314.4, ALDH1A3, ALDH1A3-AS1, ALDH3A2, ALDH4A1, ALG6,
ALKBH2, ALKBH6, ALPK1, AMACR, AMD1, AMOTL1, AMZ2, ANAPC4, ANGEL2, ANGPT1, ANGPTL4, ANKFY1, ANKH, ANKLE2, ANKMY2, ANKRA2, ANKRD10, ANKRD13C, ANKRD20A11P, ANKRD26P4, ANKRD27, ANKRD37, ANKRD40, ANKRD49, ANKRD55-AS1,
ANKRD65, ANKUB1, ANO2, ANO4, ANTXR2, ANXA11, ANXA2, AOPEP, AP000254.2, AP000769.2, AP001005.3, AP001046.1, AP001107.3, AP001160.3, AP001189.5, AP001269.4, AP001442.1, AP001599.1, AP002840.1, AP003174.1, AP003469.3, AP1G1, AP2A1, AP2S1, AP3D1,
AP4M1, AP5Z1, APAF1, APEH, APH1B, APLF, APOBEC3H, APOD, APOL2, APOLTP, APOO, APPL1, APPL2, AQP10, ARAP1, AREL1, ARFGAP3, ARGLU1, ARHGAP26, ARHGAP32, ARHGEF12, ARHGEF16, ARHGEF38, ARID1A, ARID1B,
ARIH2, ARK2C, ARL1, ARL4A, ARMH3, ARPC1A, ARPP19, ARRDC3, ARSK, ARVCF, ASAP1, ASB1, ASB16-AS1, ASB2, ASCC1, ASF1B, ASL, ASNS, ASTN2, ATAD2B, ATAD3A, ATF3, ATF7, ATF7-NPFF, ATF7IP,
ATG101, ATG14, ATOH8, ATP13A1, ATP1B3, ATP2A1-AS1, ATP2A2, ATP2B4, ATP5F1A, ATP5MF, ATP5MF-PTCD1, ATP6V0A1, ATP6V1D, ATP8A1, ATP8B4, ATP9B, ATPAF2, ATRAID, ATXN1L, ATXN2L, AURKA, AVL9, AXDND1, AXIN2, AXL,
B3GNT8, B4GALT3, B9D1, BABAM1, BACE1, BACH2, BAIAP2, BALR6, BANF1, BAX, BAZ1B, BBC3, BBOX1, BCAP31, BCAR3, BCAS2, BCAT2, BCL10, BCL6, BCL9L, BCLAF3, BCYRN1, BDH1, BEST3, BFSP2-AS1,
BICRAL, BIRC6, BISPR, BIVM, BLOC1S5, BLOC1S5-TXNDC5, BMAL1, BMF, BMP1, BMP4, BMP7, BMPR1A, BNC2, BNIP1, BNIP2, BOD1L1, BRCA1, BRCA2, BRD7, BRD8, BRI3, BRINP2, BRIX1, BRPF3, BRWD1,
BSCL2, BSG, BST2, BTBD8, BTF3, BTG3-AS1, BTN2A2, BTN3A2, BTNL12P, BTNL8, BTRC, BUD13-DT, BX284668.6, BX322234.2, BYSL, BZW2, C12orf76, C14orf180, C15orf61, C18orf32, C18orf54, C19orf38, C19orf44, C19orf53, C1D,
C1orf105, C1orf185, C1S, C21orf58, C2CD2L, C2CD5, C2orf42, C2orf68, C5AR1, C5orf24, C6orf62, C6orf89, C7orf57, CAAP1, CAB39L, CABIN1, CACNA1D, CACNB4, CACUL1, CALM2, CALR3, CAMKMT, CAMP, CAMSAP2, CAP1,
CAPG, CAPN1, CAPN2, CAPN3, CAPZA2, CARD19, CARD8, CASP6, CASP8AP2, CASTOR1, CASTOR3P, CAV1, CBLL1, CBLL1-AS1, CCAR2, CCDC12, CCDC146, CCDC24, CCDC30, CCDC57, CCDC59, CCDC6, CCDC61, CCDC81, CCDC88C,
CCL27, CCM2, CCNB1, CCND3, CCNG1, CCNJL, CCNT1, CCNY, CCZ1P1, CD109, CD274, CD2AP, CD2BP2, CD36, CD55, CD59, CD82, CDC123, CDC20, CDC20-DT, CDC37, CDC45, CDCA3, CDCA7, CDHR2,
CDIN1, CDK12, CDK13, CDK14, CDK15, CDK17, CDK3, CDK5RAP2, CDK7, CDKL3, CDKN1A, CDKN2D, CDKN3, CDR2, CDYL, CEL, CELA3A, CENATAC, CENPK, CENPL, CENPP, CENPQ, CEP104, CEP112, CEP120,
CEP170B, CEP192, CEP192P1, CEP250, CEP41, CEP68, CEP76, CEP83, CEP85L, CES2, CETN3, CFAP251, CFAP263, CFAP61, CFAP96, CFDP1, CFL1P1, CFTR, CGB7, CGRRF1, CHD2, CHEK2P2, CHERP, CHGA, CHILL1,
CHKA, CHN2, CHP1, CHRNG, CHST11, CIAO2B, CIB2, CIMIP6, CIPC, CIRBP, CITED2, CKAP2, CKMT2, CLASP1, CLCA2, CLCA4, CLCN3, CLDN6, CLEC2D, CLHC1, CLIC1, CLINT1, CLIP1, CLN3, CLP1,
CLPB, CLPX, CLSPN, CLTC, CMBL, CMPK1P2, CMTR2, CNBD2, CNN3, CNOT3, CNOT4, CNST, CNTROB, COBLL1, COG2, COG3, COG7, COIL, COL12A1, COL14A1, COL18A1-AS2, COL21A1, COL9A2, COMMD3, COMMD3-BMI1,
COMMD6, COPS2, COPS4, COPS5, COPS6, COPS7A, COQ8B, CORO1C, COX18, COX19, COX20, COX6B2, CPEB4, CPNE1, CPOX, CPQ, CPSF4, CPSF7, CRACD, CRACDL, CRADD, CREB3L4, CREBBP, CREBL2, CRLS1,
CRNKL1, CROCC, CROCCP2, CROCCP3, CROT, CRPPA, CRYZ, CSDE1, CSE1L-DT, CSNK1E, CSNK1G1, CSNK2A1, CSPP1, CST9LP2, CSTBP1, CSTF1, CSTF2T, CTDNEP1, CTHRC1, CTNNBIP1, CTSD, CTSZ, CUEDC1, CUEDC2, CUL3,
CWC15, CXCL11, CYB561D2, CYB5D2, CYB5R4, CYBC1, CYGB, CYP1B1-AS1, CYP2J2, CYP2R1, CYP4X1, CYTH4, DARS2, DAW1, DBNDD1, DBR1, DCAF12, DCAF13, DCAF15, DCAF17, DCAF6, DCAF7, DCAKD, DCP1B, DCP2,
DCUN1D3, DCUN1D5, DDAH1, DDB1, DDHD2, DDOST, DDR1, DDX10, DDX41, DDX42, DDX55, DDX59, DDX59-AS1, DEAF1, DEDD, DENND1A, DENND1B, DENND2B, DENND2C, DENND4A, DENND5A, DEPTOR, DESI1, DET1, DFFA,
DFFB, DGKA, DGKH, DGKZ, DHFR, DHPS, DHRS3, DHX16, DHX29, DHX35, DHX8, DIAPH1, DIP2C, DIPK2A, DIRC3, DKC1, DKK2, DLG5, DLGAP1-AS6, DNAH3, DNAH6, DNAJB14, DNAJB6, DNAJB6P8, DNAJC18,
DNAJC2, DNAJC25, DNAJC25-GNG10, DNAJC6, DNAJC7, DNM2, DOCK6, DPAGT1, DPF1, DPH6, DPH6-DT, DPH7, DPP9, DPY19L4, DPY30, DRAM1, DST, DTWD1, DUS3L, DUSP14, DUSP9, DUT, DYNC2I2, DYRK2, E2F7,
E4F1, EBI3, ECH1, ECI1-AS1, EDDM13, EEF1A1, EFCAB7, EFCAB8, EFL1, EFNA3, EFNA5, EGFLAM-AS1, EGFR, EGR2, EHD1, EHHADH, EHMT1, EID2, EIF1AD, EIF2AK3-AS1, EIF2B1, EIF2B2, EIF2B4, EIF2S1, EIF2S2,
EIF3B, EIF3D, EIF3EP1, EIF3K, EIF4A2, EIF4G2, ELAC2, ELF1, ELK3, ELMO2, ELOVL1, ELP5, EMC10, EMILIN1, EML1, EML2, EMP1, ENC1, ENDOV, ENO1, ENO1-AS1, ENSG00000126861, ENSG00000130201, ENSG00000154874, ENSG00000158169,
ENSG00000159216, ENSG00000169084, ENSG00000180071, ENSG00000181222, ENSG00000181227, ENSG00000186301, ENSG00000187695, ENSG00000196295, ENSG00000196826, ENSG00000197182, ENSG00000200304, ENSG00000202360, ENSG00000203709, ENSG00000204860, ENSG00000205622, ENSG00000205754, ENSG00000214141, ENSG00000214288, ENSG00000214439, ENSG00000214900, ENSG00000215067, ENSG00000217178, ENSG00000219993, ENSG00000220326, ENSG00000220483,
ENSG00000222174, ENSG00000222604, ENSG00000223006, ENSG00000223650, ENSG00000223653, ENSG00000223672, ENSG00000223813, ENSG00000223880, ENSG00000224032, ENSG00000224093, ENSG00000224372, ENSG00000225511, ENSG00000225712, ENSG00000225760, ENSG00000225807, ENSG00000226211, ENSG00000226580, ENSG00000226604, ENSG00000226859, ENSG00000226965, ENSG00000227028, ENSG00000227036, ENSG00000227702, ENSG00000227766, ENSG00000228065,
ENSG00000228175, ENSG00000228236, ENSG00000228248, ENSG00000228261, ENSG00000228459, ENSG00000228791, ENSG00000229083, ENSG00000229647, ENSG00000229816, ENSG00000230098, ENSG00000230165, ENSG00000230434, ENSG00000230457, ENSG00000230630, ENSG00000230658, ENSG00000230731, ENSG00000230866, ENSG00000231468, ENSG00000231702, ENSG00000231802, ENSG00000231909, ENSG00000232104, ENSG00000232298, ENSG00000232788, ENSG00000233055,
ENSG00000233235, ENSG00000233255, ENSG00000233313, ENSG00000233396, ENSG00000233565, ENSG00000233716, ENSG00000233723, ENSG00000233751, ENSG00000233858, ENSG00000233933, ENSG00000234261, ENSG00000234379, ENSG00000235084, ENSG00000235354, ENSG00000235513, ENSG00000235656, ENSG00000235790, ENSG00000236152, ENSG00000236269, ENSG00000236580, ENSG00000236591, ENSG00000236677, ENSG00000236751, ENSG00000236911, ENSG00000237054,
ENSG00000237206, ENSG00000237301, ENSG00000237525, ENSG00000237705, ENSG00000237775, ENSG00000237879, ENSG00000238022, ENSG00000238141, ENSG00000239332, ENSG00000239523, ENSG00000240132, ENSG00000240652, ENSG00000241456, ENSG00000241464, ENSG00000242147, ENSG00000242267, ENSG00000243280, ENSG00000243538, ENSG00000243609, ENSG00000245552, ENSG00000245694, ENSG00000245750, ENSG00000246323, ENSG00000246596, ENSG00000246982,
ENSG00000247324, ENSG00000247699, ENSG00000248101, ENSG00000248121, ENSG00000248884, ENSG00000248986, ENSG00000249031, ENSG00000249069, ENSG00000249262, ENSG00000249293, ENSG00000249319, ENSG00000249332, ENSG00000249345, ENSG00000249363, ENSG00000249378, ENSG00000249540, ENSG00000249673, ENSG00000249820, ENSG00000249967, ENSG00000250061, ENSG00000250099, ENSG00000250222, ENSG00000250229, ENSG00000250244, ENSG00000250299,
ENSG00000250522, ENSG00000250770, ENSG00000250938, ENSG00000250971, ENSG00000251526, ENSG00000252850, ENSG00000253072, ENSG00000253227, ENSG00000253330, ENSG00000253639, ENSG00000253695, ENSG00000253760, ENSG00000254106, ENSG00000254791, ENSG00000254842, ENSG00000255045, ENSG00000255073, ENSG00000255093, ENSG00000255121, ENSG00000255159, ENSG00000255508, ENSG00000255515, ENSG00000255933, ENSG00000255968, ENSG00000256004,
ENSG00000256721, ENSG00000256913, ENSG00000256950, ENSG00000257489, ENSG00000257951, ENSG00000258018, ENSG00000258446, ENSG00000258658, ENSG00000258754, ENSG00000258793, ENSG00000258892, ENSG00000258924, ENSG00000258957, ENSG00000258989, ENSG00000258999, ENSG00000259003, ENSG00000259160, ENSG00000259164, ENSG00000259239, ENSG00000259316, ENSG00000259367, ENSG00000259441, ENSG00000259467, ENSG00000259608, ENSG00000259641,
ENSG00000259720, ENSG00000260000, ENSG00000260219, ENSG00000260455, ENSG00000260519, ENSG00000260576, ENSG00000260729, ENSG00000260865, ENSG00000261458, ENSG00000261553, ENSG00000261575, ENSG00000261759, ENSG00000261804, ENSG00000261832, ENSG00000263045, ENSG00000263307, ENSG00000263370, ENSG00000264630, ENSG00000265257, ENSG00000265815, ENSG00000266445, ENSG00000266904, ENSG00000266929, ENSG00000267280, ENSG00000267376,
ENSG00000268061, ENSG00000268193, ENSG00000269307, ENSG00000270008, ENSG00000270402, ENSG00000270605, ENSG00000270975, ENSG00000271340, ENSG00000271395, ENSG00000271414, ENSG00000271443, ENSG00000271526, ENSG00000271727, ENSG00000272081, ENSG00000272104, ENSG00000272192, ENSG00000272269, ENSG00000272508, ENSG00000272523, ENSG00000272525, ENSG00000272677, ENSG00000272752, ENSG00000272894, ENSG00000273084, ENSG00000273184,
ENSG00000273345, ENSG00000273623, ENSG00000273721, ENSG00000273784, ENSG00000274293, ENSG00000274760, ENSG00000275294, ENSG00000275674, ENSG00000275871, ENSG00000275942, ENSG00000276185, ENSG00000276426, ENSG00000277108, ENSG00000277188, ENSG00000277602, ENSG00000278400, ENSG00000278866, ENSG00000278896, ENSG00000278953, ENSG00000279048, ENSG00000279067, ENSG00000279086, ENSG00000279114, ENSG00000279171, ENSG00000279322,
ENSG00000279409, ENSG00000279430, ENSG00000279448, ENSG00000279584, ENSG00000279689, ENSG00000279699, ENSG00000279713, ENSG00000279748, ENSG00000279767, ENSG00000279962, ENSG00000279965, ENSG00000280215, ENSG00000280276, ENSG00000280281, ENSG00000280331, ENSG00000280376, ENSG00000280744, ENSG00000281039, ENSG00000281311, ENSG00000282024, ENSG00000282278, ENSG00000282988, ENTPD6, EP300, EPAS1,
EPCIP-AS1, EPHB4, EPHX2, EPS15-AS1, EPS15L1, EPS8, EPS8L2, EPS8L3, ERAP2, ERCC1, ERG28, ERGIC1, ERGIC2, ERH, ERI2, ERLIN2, ERP27, ESCO2, ESRP2, ESRRA, ETNK1, ETNK1-DT, ETV6, EVA1A-AS, EVA1C,
EVI5L, EVL, EVPL, EVPLL, EXD1, EXD2, EXD3, EXOC3, EXOSC2, EYA2-AS1, EYS, F13A1, F8A1, FAABTP, FABP5, FADD, FAF1, FAM110D, FAM117A, FAM174A, FAM174A-DT, FAM193A, FAM216A, FAM222B, FAM76B,
FAM8A1, FANCA, FANCL, FARP1, FAS, FASTKD2, FASTKD4, FAT3, FAU, FBF1, FBLN1, FBLN2, FBXL18, FBXO27, FBXO28, FBXO36, FBXO48, FBXW4, FBXW7, FCHO2, FCRLA, FCSK, FDPS, FDXR, FEM1B,
FER, FFAR4, FGFR2, FHAD1, FHL1P1, FHP1, FIP1L1, FIS1, FITM2, FIZ1, FKBP11, FLG-AS1, FLNA, FMN1, FNBP4, FNIP2, FNTA, FOXD2, FOXD2-AS1, FOXP2, FOXRED1, FOXRED2, FOXS1, FRG1, FRG1-DT,
FRG1HP, FRMD1, FRMD3, FRMD4B, FRMD6, FRMD8, FRMPD2, FRYL, FSAF1, FTO, FUZ, FXYD2, FXYD6, FYN, FZD1, FZR1, G3BP2, GABRE, GAD1, GADD45B, GALK2, GALNS, GALNT3, GANC, GAPDH,
GAPLINC, GAR1, GAR1-DT, GARIN5A, GARNL3, GASK1B, GASK1B-AS1, GATC, GAU1, GBA1, GBA1LP, GCC1, GCSAM, GDF15, GDF5, GDF9, GFM2, GGA3, GGCX, GHITM, GHR, GIRGL, GIT1, GIT2, GLB1L,
GLB1L2, GLIPR1L1, GLIS1, GLMN, GLO1, GLUD1, GMCL1, GNA15-DT, GNAI1, GNAI2, GNG2, GNG5, GNL1, GNPAT, GNRHR2, GOLGA1, GOLGA3, GOLGB1, GOLIM4, GOLPH3, GOLT1B, GOT1, GOT2, GPALPP1, GPATCH2L,
GPATCH4, GPBP1, GPC1, GPN3, GPR108, GPR132, GPR137, GPR142, GPR146, GPR15LG, GPR19, GPR55, GPRC5C, GPT2, GPX1, GRHL3, GRIK1-AS3, GRK6, GSE1, GSN, GSTA4, GSTK1, GTF2E1, GTF2H1, GTF2IRD1P1,
GTF3C2, GTF3C2-AS2, GTF3C4, GTF3C6, GTPBP3, GUCD1, GULP1, GUSB, GYS1, H1-3, H1-5, H2AC12, H2AC7, H2BC10, H2BC26, H2BC7, H3C8, H3P33, H3P36, H4C3, H4C4, H4C8, HACD1, HACD2, HAGH,
HAP1, HAT1, HCFC1R1, HCG15, HCLS1, HDAC4, HDAC4-AS1, HDAC5, HDHD5, HDLBP, HEATR6, HECTD4, HECW2-AS1, HEG1, HEMK1, HENMT1, HEPH, HESX1, HEXA, HEXA-AS1, HEXIM1, HEY2, HHIP, HILPDA, HILPDA-AS1,
HINT3, HIST1H3B, HLA-A, HLCS, HM13, HMGA2, HMGB1, HMGCR, HMGN4, HMOX2, HNF4A, HNF4G, HNRNPA2B1, HNRNPD, HNRNPH1, HNRNPH3, HNRNPUL1, HOGA1, HOMER1, HOMEZ, HOPX, HOXA-AS3, HOXA10-AS, HOXC-AS2, HOXD1,
HPN, HPS5, HRAS, HRCT1, HRH1, HROB, HS2ST1, HSD11B1L, HSD17B12, HSD17B1P1, HSD17B3, HSD17B4, HSD52, HSDL2, HSF1, HSF2, HSP90AA1, HSPA4L, HSPA5-DT, HSPB3, HSPB8, HSPD1, HSPE1, HSPE1-MOB4, HTATIP2

Factor: TP73 (tumor protein p73)
